# Hereditary Hemorrhagic Telangiectasia, Type 5

Organism: Rattus norvegicus
Source: Rat Genome Database disease ontology annotations
Evidence codes: ISO sequence orthology

Genes annotated directly (1):
- Gdf2 (growth differentiation factor 2): ISO from OMIM; ISO from ClinVar PMID:23335997

Identifier: DOID:9001906
Synonyms: GDF2-RELATED CONDITION; HHT5
Parent terms: is a hereditary hemorrhagic telangiectasia
